juvenile glaucoma
Xenopus laevis, Alliance of Genome Resources disease annotations

A primary open angle glaucoma early age of onset, rapidly progressive with more severely elevated and fluctuating intraocular pressures.

Identifier: DOID:1068
Synonyms: Glaucoma 1, Open Angle, A; glaucoma of childhood; GLC1A; MYOC-RELATED CONDITION
Parent terms: is a autosomal dominant disease; is a primary open angle glaucoma
Evidence codes: IEA electronic annotation

Associated genes (2):
- myoc.S (myocilin, trabecular meshwork inducible glucocorticoid response S homeolog): implicated via orthology, IEA based on MYOC (Hsa)
- myoc.L (myocilin, trabecular meshwork inducible glucocorticoid response L homeolog): implicated via orthology, IEA based on MYOC (Hsa)
